# barbed-end actin filament capping

Organism: Danio rerio
Source: Gene Ontology annotations
Aspect: biological process
Evidence codes: IBA biological aspect of ancestor; IEA electronic annotation

The binding of a protein or protein complex to the barbed (or plus) end of an actin filament, thus preventing the addition, exchange or removal of further actin subunits.

Genes annotated directly (2):
- capzb (capping actin protein of muscle Z-line subunit beta): involved in, IEA; IBA
- gsna (gelsolin a): involved in, IBA; IEA

Genes annotated directly: involved in, IBA (9):
- scinlb (scinderin like b)
- cisha (cytokine inducible SH2 containing protein a)
- add2 (adducin 2 (beta))
- vill (villin-like)
- add3b (adducin 3 (gamma) b)
- flii (FLII actin remodeling protein)
- twf2b (twinfilin actin-binding protein 2b)
- add1 (adducin 1 (alpha))
- scin (scinderin)

Identifier: GO:0051016
Synonyms: barbed-end actin capping activity; barbed-end F-actin capping activity; plus-end actin filament capping activity; plus-end F-actin capping activity
Parent terms: is a actin filament capping
